Organism: Xenopus laevis
Source: Gene Ontology annotations
Aspect: biological process
Evidence codes: IEA electronic annotation

Genes annotated directly (2):
- hspd1.L (heat shock protein family D (Hsp60) member 1 L homeolog): acts upstream of or within, IEA
- hspd1.S (heat shock protein family D (Hsp60) member 1 S homeolog): acts upstream of or within, IEA

GO term: protein refolding
The process carried out by a cell that restores the biological activity of an unfolded or misfolded protein, using helper proteins such as chaperones.
Identifier: GO:0042026
Parent terms: is a protein folding
